GO term: ATP-dependent activity
Species: Candida albicans SC5314
Database: Gene Ontology annotations
Description: A molecular function characterized by the coupling of ATP hydrolysis to other steps of a reaction mechanism to make the reaction energetically favorable, for example to catalyze a reaction or drive transport against a concentration gradient.
Identifier: GO:0140657
Synonyms: ATP hydrolysis-dependent activity; ATPase activity; ATPase activity, coupled; ATPase-dependent activity
Parent terms: is a molecular_function
Child terms with annotated genes: microfilament motor activity (3); microtubule motor activity (7); ATP-dependent peptidase activity (5); helicase activity (43); ATP-dependent activity, acting on DNA (61); ATP-dependent activity, acting on RNA (19); microtubule severing ATPase activity (1); ubiquitin-like modifier activating enzyme activity (8); fatty acid ligase activity (6); ATP hydrolysis activity (130); proteasome-activating activity (6); ATPase-coupled transmembrane transporter activity (42); ATPase-coupled intramembrane lipid carrier activity (10); membrane protein dislocase activity (1); ATP-dependent protein folding chaperone (19); ATP-dependent FeS chaperone activity (2)
Aspect: molecular function
Evidence codes: IDA direct assay

Genes annotated directly (1):
- FUN30: enables, IDA PMID:40848781

Further genes annotated to more specific terms (229):
ADP1, AFG1, AFG3, APG7, ATM1, BMS1, BRN1, BRR2, CAALFM_C102100WA, CAALFM_C102760WA, CAALFM_C103260WA, CAALFM_C103360WA, CAALFM_C107050CA, CAALFM_C107340WA, CAALFM_C107470CA, CAALFM_C107480CA, CAALFM_C109810WA, CAALFM_C110750CA, CAALFM_C113270WA, CAALFM_C113280CA, CAALFM_C114050CA, CAALFM_C200350WA, CAALFM_C200410CA, CAALFM_C200700WA, CAALFM_C200810CA,
CAALFM_C201240CA, CAALFM_C202490CA, CAALFM_C204110WA, CAALFM_C204500WA, CAALFM_C204770WA, CAALFM_C204780WA, CAALFM_C208740WA, CAALFM_C209670CA, CAALFM_C301310WA, CAALFM_C301560WA, CAALFM_C301790CA, CAALFM_C304230WA, CAALFM_C305010CA, CAALFM_C305160CA, CAALFM_C305360CA, CAALFM_C306830CA, CAALFM_C400460CA, CAALFM_C402780WA, CAALFM_C406230CA, CAALFM_C406430CA, CAALFM_C406910WA, CAALFM_C501590WA, CAALFM_C504640CA, CAALFM_C600500CA, CAALFM_C601040CA,
CAALFM_C601850WA, CAALFM_C604450WA, CAALFM_C703400CA, CAALFM_CR00060CA, CAALFM_CR01630CA, CAALFM_CR01790CA, CAALFM_CR02590CA, CAALFM_CR02770CA, CAALFM_CR02970CA, CAALFM_CR03640CA, CAALFM_CR04120CA, CAALFM_CR05970CA, CAALFM_CR06680CA, CAALFM_CR07910CA, CAALFM_CR08200CA, CAALFM_CR08590WA, CAF16, CCC2, CCT2, CCT3, CCT5, CCT6, CCT7, CCT8, CDC46,
CDC47, CDC48, CDC50, CDC54, CDR1, CDR11, CDR2, CDR3, CDR4, CEF3, CET1, CRP1, CTF18, CUP5, DBP2, DBP3, DBP5, DED1, DLH1, DNA2, DNF1, DNF2, DNF3, DRS2, DYN1,
ELF1, ENA2, ENA21, FAA2, FAA2-1, FAA2-3, FAA21, FAA4, FAL1, FAT1, GCN20, GDA1, HMA1, HMI1, HSP104, HSP60, HSP70, HSP78, HSP90, HST6, INO80, ISW2, KAR2, KAR3, KIP1,
KIP2, KIP3, KIP4, LEM3, LHS1, MCM2, MCM3, MCM6, MDL1, MDL2, MDN1, MDR1, MLH1, MLH3, MLT1, MODF, MPH1, MSH2, MSH3, MSH6, MSI3, MYO1, MYO2, MYO5, NAM7,
NEO1, PEX1, PEX6, PIF1, PIM1, PMA1, PMC1, PMR1, PMS1, PR26, PRP22, PXA1, PXA2, RAD16, RAD3, RAD51, RAD54, RAD57, RDH54, RFC1, RFC2, RFC3, RFC4, RFC5, RIX7,
RLI1, ROA1, RPT1, RPT2, RPT4, RPT5, RPT6, RVB1, RVB2, SEC18, SEN1, SGS1, SKI2, SMC1, SMC6, SNF2, SNQ2, SPF1, SPO11, SRP101, SRP54, SSA2, SSB1, SSC1, SSQ1,
SSZ1, STH1, STV1, SUB2, SWR1, TCP1, TFP1, TOP2, UBA1, UBA2, UBA4, VIP1, VMA10, VMA11, VMA13, VMA4, VMA5, VMA6, VMA7, VMA8, VPH1, VPS4, YBN5, YCF1, YCG1,
YCS4, YME1, YOR1, YTA6
